Transcription factor: ZNF850 (zinc finger protein 850)
Species: Homo sapiens
Database: ChEA3 tissue library, fibroblast
Content: genes co-expressed with the factor in samples of this tissue

Co-expressed genes (300):
ZNF525, ZNF714, NANOG, SACK1F, ZNF121, ZNF90, ZNF8, CECR2, ZNF43, ZNF431, ADCY2, ZNF724, PLEKHH1, RAB11FIP4, GCNT2, PCDH11X, WNK3, ELAVL2, ATCAY, ZNF788P, ACVR2B, ADD2, RP11-255H23.2, CORO2A, POU2F1,
ZNF738, USP28, ZNF814, FZD3, PRKX, JARID2, TSSC2, ZNF681, SALL4, MAP3K9, ARFGEF3, TET1, GNG4, FAM169A, FHIP1A, HELB, CCDC141, CHD7, CALN1, CHST6, ZNF519, TRIM71, ATP6V0A2, RNF125, OCLN,
ZBTB3, H1-3, ADGRV1, GRID2, ARHGAP8, ZNF713, ZNF732, LIN28B, ZNF551, LCK, GABRB3, ZNF587, GNAL, RP11-313J2.1, STRBP, PGAM5, PAIP2B, ZNF675, ATAD5, SYNE2, XRCC2, ZNF506, FAM221A, ZNF483, ARID3B,
ZFP14, ZFP42, TESMIN, SLC19A3, RPS6KA5, NUP155, ESRP1, ZNF93, JMJD1C, MPV17L, PIF1, GLB1L3, ZNF730, CCDC88C, RAB3IP, JADE1, ZNF813, LIN28A, CTD-2561J22.2, ZNF257, ZNF141, F11R, PHLPP1, CXADR, SH2D3A,
INPP5B, LINC02210, CA5A, SEMA6A, GEMIN6, P2RY1, DHTKD1, AFG2A, GRK3, KDM6A, PLCXD1, KNOP1, ZNF462, ZNF562, ZBTB8B, ZNF876P, NR6A1, ZNF844, SCAI, FAM124A, MYO5C, USP44, GREB1, IGF2BP1, BPTF,
SPN, DCP2, VWDE, RIMS2, DRAXIN, MSH2, KLRD1, PKIB, H1-6, PCYT1B, ALMS1, LRIG2, ZNF620, MDN1, B3GALT5, HELLS, NLRP2, FANCD2, H2BC9, HAMP, VASH2, LLGL2, BTNL9, NUCKS1, ZNF678,
BNIP3P9, RNFT2, CRIPTO, SOX13, SLAMF6, HLA-DOA, TRIM24, RDH13, MSH6, N4BP2, SINHCAF, PATJ, ZNF793, C5AR2, TC2N, INPP5F, LRRC8B, PTGES3L, ZIK1, ZNF383, C5AR1, FHDC1, NIBAN3, DCAF16, TUNAR,
ZNF808, AUNIP, PREX2, ASRGL1, IKZF3, CRIP3, HINFP, PLEKHG4B, ACOT11, SCNN1A, SLC52A1, RP5-862P8.2, PPP1R16B, SALL2, IRGQ, PLPP2, PPM1B, TRIML2, RBM47, SYTL1, CGNL1, B3GALT1, AASS, CFAP92, ZNF626,
RP5-1155K23.4, PRKCQ, COL9A1, CBX5, ZSCAN2, ZNF208, PAWR, SYNE4, ZNF829, RPL23, TMEM97, PCDHA10, PIM2, UBN2, MED12L, ZNF695, PLEKHD1, RIMS3, TUBB2B, SET, TICRR, ZNF826P, CCDC30, ACBD7, CRIPTO3,
KLKB1, NDUFB8P1, KCNB1, KIF21B, PTCHD1, PLA2G3, ABHD18, INTU, IL17RD, KIR3DX1, METTL2B, JAKMIP2, MAST1, RABGAP1L, ZNF99, RP11-168P6.2, ZNF766, CCDC122, ASB18, TTYH1, ZNF107, PLEKHG6, DHODH, ZNF273, ZNF556,
BRI3BP, ADA2, FGFR2, ACACB, FHIT, CHAF1B, ANAPC1, DNAH11, CACNG8, CCNB1IP1, ZNF674, ZNF486, NLN, FAR2P2, FLVCR1, KDF1, IQGAP2, ABI2, MAPKAPK5, ACOXL, KLHL23, GPR63, TEX15, H3C11, L1TD1,
TMEM145, SMG1P1, APELA, MTRNR2L11, PPARGC1B, FCAR, TAF8, RP11-44D5.1, NR5A2, SEPHS1, STK33, ZNF154, DMAC2L, ZGRF1, AIF1L, ZNF101, SCIMP, MCF2L2, TOX3, ZNF670-ZNF695, TMEM170A, MDM4, UGT8, COBL, SORL1
